ZNF737 (zinc finger protein 737)
Homo sapiens, ChEA3 tissue library, upper GI

Content: genes co-expressed with the factor in samples of this tissue

Co-expressed genes (300):
C1GALT1P1, GPS2P2, LTO1P1, YBX1P1, RP11-67P15.1, RPSAP37, AP001052.1, RP5-1120P11.4, DUSP8P5, RP11-62E14.2, RP11-591L14.1, ZNF222, AC055733.1, GULP1, RGP1, GUCY1B1, RP11-526A4.1, AC007163.1, HERC4, CLTRN, TTLL2, AC079807.3, LY6G6C, MRGPRX3, TRERF1,
ARHGAP24, ABHD14A, SLC7A13, CUBN, NQO2, GALNTL5, RP11-483K5.2, TTC38, C3orf38, LA16C-306E5.1, PHC1P1, CTD-2550O8.7, ZNF789, RP11-123C21.2, LGALS17A, AC004158.1, FAM27E3, CDH10, RPL7P41, CLEC17A, AC108925.1, AC024560.3, CTC-543D15.1, SPAG4, ZNF502,
GLIS1, HTR1DP1, MS4A4E, MTM1, CELF2, RPS4XP11, MAPK10, PLSCR5, KIF2A, NBPF8, UNKL, SLC4A2, MAP4K1, RGL4, RP3-455J7.3, CH17-248H7.3, GUSBP5, RP11-298C3.2, ZNF436, RNF212, GEM, MAP2K6, SHPK, RP1-95L4.3, NRSN2,
KYAT3, CCDC91, RP11-486A14.1, MDP1, TMEM204, EAF1, CTC-329H14.1, PRICKLE1, AP006285.1, AP006285.2, REDIC1, CH17-164J11.1, TMEM134, PEX39, CDC42BPA, GSTCD, DUSP10, RP11-12A20.6, AC016142.1, AC104981.1, AL133335.1, MIER3, CARM1LP, TIMM9P2, CYB5R4,
KNG1, NXNL1, MOSMO, RSRP1, PRAP1, LRIG2, RP11-124L9.2, ITGA9, CAPRIN2, RP11-313J2.1, TRANK1, ESF1, ZNF154, ATXN7L1, RALGPS1, LHPP, NOSIP, SYN2, FUT1, ANKRD39, HERC2P9, ZNF362, PATL2, AC009022.1, FAT4,
STK25, SCIMP, LLPH, ZFAND5, CLEC4M, RP11-678L1.1, RP11-889L3.1, MARK1, POLR1G, NECAB3, PIP5K1C, RP11-366M4.1, SMIM8, ZNF45, GBP5, SYNGAP1, ADAMTS7P4, IHO1, HOXB6, SLC6A11, PDE4DIP, RPL5P30, GARRE1, RP11-464D20.2, CERCAM,
ACOT11, PJA1, FMN2, RP11-1023L17.2, LDHBP1, KRABD4, RIMKLBP2, CTD-2192J16.17, ENPP3, TSPAN18, FUNDC1, TEAD2, AL590235.1, RFESD, ZNF415, ADTRP, ZNF865, TMTC2, ATXN3, KLC4, SSPN, PIEZO2, SLC19A3, LRRC27, SMAD2,
RPL13AP7, ZNF562, TMEM100, TRPM7, SMG1P4, TERB2, MILR1, H3C13, TMEM255B, SPECC1L-ADORA2A, CYP17A1, CAPN7, AKAP1, C3orf70, RP11-568K15.1, AGBL1, YAE1, DUSP15, PDE3A, AL023806.1, ARHGEF12, C2orf76, EIF3F, PIK3R3, ZNF417,
RPL7P1, CIDEC, SEPTIN7P6, PIK3C3, ZNF780A, KIF21B, ARC, KCND2, DHX37, POU5F1P5, CLIC4P1, AC092638.2, TRIM4, NPR2, NEURL1B, TRIM23, TBC1D1, KLHL31, RP11-209A2.1, RRP8, KLHL7, PADI2, STAT4, RPL39P18, PRAMEF1,
FDX1P1, ABC7-42418200C9.1, VPS13B, PLBD1, RAD50, AC007899.3, FAM131A, RP11-560B16.5, RP11-15H20.2, PF4V1, UTP25, OR5T3, TRMT10B, RP11-307A17.2, TPM3P4, AC109829.2, RPSAP57, C9orf85, DAQB-331I12.15, OR2AL1P, PPP1R1B, RP3-347M6.2, RP11-98L12.2, KMT2B, CTIF,
ERAL1, SOCS1, DCAF16, PAIP2B, PUS7L, RP13-726E6.2, FGD5P1, ZFP62, FUT4, LAYN, NAA35, FBXL12, KCNH6, RGS7BP, RP11-496D1.2, MICA, CD177P1, FAM182B, MPIG6B, C4B, RP11-846F4.6, RP11-347H15.2, POGLUT2, RP4-800M22.2, CLRN1,
RPS10P14, USP25, RP11-507M3.1, BMS1P17, LEF1, PRKCD, CMA1, RP11-372E1.1, CMC1, HSPA8P16, TRIM26BP, IRF4, KLB, AC126365.1, NALCN, RP1-34B20.4, RP11-317B7.2, NPPA, RP11-403I13.10, CFL1P7, EHHADH, ZNF563, RP11-300D11.3, BTN3A1, LCN15
